Organism: Saccharomyces cerevisiae S288C
Source: Gene Ontology annotations
Aspect: molecular function
Evidence codes: IBA biological aspect of ancestor; IDA direct assay; IEA electronic annotation; IMP mutant phenotype

Genes annotated directly (2):
- AGC1 (citrin): enables, IDA PMID:14622413
- ARR3 (Arr3p): enables, IMP PMID:21447319; IEA; IBA

Genes annotated directly: enables, IBA (6):
HVG1, SLY41, UGO1, VRG4, YJL193W, YMD8

Genes annotated directly: enables, IEA (5):
NHX1, KHA1, YDR338C, NHA1, ERC1

Further genes annotated to more specific terms (13):
AAC1, AAC3, BOR1, CRC1, GDT1, ODC1, ODC2, PET9, SAL1, SFC1, VCX1, VNX1, YHM2

GO term: antiporter activity
Enables the active transport of a solute across a membrane by a mechanism whereby two or more species are transported in opposite directions in a tightly coupled process not directly linked to a form of energy other than chemiosmotic energy. The reaction is: solute A(out) + solute B(in) = solute A(in) + solute B(out).
Identifier: GO:0015297
Synonyms: countertransporter activity; exchange transporter activity; solute:solute antiporter activity
Parent terms: is a secondary active transmembrane transporter activity
Child terms with annotated genes: solute:inorganic anion antiporter activity (1); succinate:fumarate antiporter activity (1); ATP:ADP antiporter activity (6); carnitine:O-acyl-L-carnitine antiporter activity (1); metal cation:monoatomic cation antiporter activity (6); citrate:2-oxoglutarate antiporter activity (1)
